# coronary sinus valve morphogenesis

Organism: Homo sapiens
Source: Gene Ontology annotations
Aspect: biological process
Evidence codes: IEA electronic annotation

The process in which the structure of the coronary sinus valve is generated and organized.

Genes annotated directly (1):
- NOTCH1 (notch receptor 1): involved in, IEA

Identifier: GO:0003182
Parent terms: is a heart valve morphogenesis; part of coronary sinus valve development
